Organism: Saccharomyces cerevisiae S288C
Source: Gene Ontology annotations
Aspect: molecular function
Evidence codes: IPI physical interaction

Genes annotated directly (2):
- GPB2 (Gpb2p): enables, IPI with IRA1 (has input IRA1) PMID:16793550
- GPB1 (Gpb1p): enables, IPI with IRA1 (has input IRA1) PMID:16793550

GO term: GTPase activating protein binding
Binding to a GTPase activating protein.
Identifier: GO:0032794
Synonyms: GAP binding
Parent terms: is a protein binding
